Organism: Aspergillus nidulans FGSC A4
Source: Gene Ontology annotations
Aspect: molecular function
Evidence codes: IBA biological aspect of ancestor; IEA electronic annotation; ISS sequence or structural similarity

Genes annotated directly (8):
- ANIA_00260 (DNA primase subunit PRI2): contributes to, IEA
- ANIA_06070 (MCM DNA helicase complex subunit MCM4): enables, IBA; IEA | contributes to, IEA
- ANIA_05992 (mini-chromosome maintenance complex protein 7): enables, IBA | contributes to, IEA
- ANIA_09092 (uncharacterized protein): enables, IBA; ISS
- ANIA_02491 (MCM DNA helicase complex subunit MCM2): enables, IBA | contributes to, IEA
- ANIA_03451 (condensin subunit YCS4): contributes to, IEA
- ANIA_04265 (condensin subunit BRN1): contributes to, IEA
- ANIA_00228 (MCM DNA helicase complex subunit MCM6): enables, IBA | contributes to, IEA

Genes annotated directly: enables, IBA (17):
- ANIA_00582 (putative replication factor-a protein)
- ANIA_00872 (DNA replication initiation factor CDC45)
- ANIA_02139 (DNA 5'-adenosine monophosphate hydrolase)
- ANIA_02637 (endonuclease/exonuclease/phosphatase family protein)
- ANIA_03062 (protein pcpA)
- ANIA_04331 (DNA repair protein RAD10)
- ANIA_05903 (tyrosyl-DNA phosphodiesterase 1)
- ANIA_06583 (uncharacterized protein)
- ANIA_06827 (putative ssDNA binding protein Ssb3)
- ANIA_07994 (MCM DNA helicase complex subunit MCM5)
- ANIA_08742 (DNA repair ATPase SMC5)
- ANIA_10145 (putative DNA repair protein (Rad57))
- ANIA_10415 (DNA repair protein SMC6)
- ANIA_10497 (MCM DNA helicase complex subunit MCM3)
- ANIA_10755 (DNA-directed DNA polymerase alpha catalytic subunit POL1)
- pim1
- sld2 (protein sld2)

Genes annotated directly: enables, IBA; IEA (6):
pif1 ANIA_08713 ANIA_04161 ANIA_01237 ANIA_04959 ANIA_07742

Genes annotated directly: enables, IEA (10):
ANIA_06054, acoA, radC, ANIA_02847, hsp60, ANIA_05216, rpc82, ANIA_01521, ANIA_06891, uvsH

Further genes annotated to more specific terms (6):
ANIA_00556, ANIA_00647, ANIA_02141, ANIA_03619, ANIA_07423, ANIA_10771

GO term: single-stranded DNA binding
Binding to single-stranded DNA.
Identifier: GO:0003697
Synonyms: ssDNA binding
Parent terms: is a DNA binding
Child terms with annotated genes: sequence-specific single stranded DNA binding (7)
